Abnormal eosinophil morphology
Homo sapiens, Human Phenotype Ontology gene annotations

An abnormal count or structure of eosinophils.

Identifier: HP:0001879
Synonyms: Abnormality of eosinophils
Parent terms: is a Abnormal granulocyte morphology
Child terms with annotated genes: Abnormal total eosinophil count (74); Eosinophil nuclear hypersegmentation (1)

Genes with this phenotype in their diseases (5):
- GPR35 (G protein-coupled receptor 35): Primary sclerosing cholangitis (ORPHA:171)
- MST1 (macrophage stimulating 1): Primary sclerosing cholangitis (ORPHA:171)
- SEMA4D (semaphorin 4D): Primary sclerosing cholangitis (ORPHA:171)
- TCF4 (transcription factor 4): Primary sclerosing cholangitis (ORPHA:171)
- WAS (WASP actin nucleation promoting factor): Wiskott-Aldrich syndrome (ORPHA:906, frequent)

Further genes annotated to more specific terms (74):
ADA AK2 ASXL1 ATRX BCL11B BRAF BTNL2 CAPN3 CARD10 CARD11 CARD9 CASP10 CD247 CD3D CD3E CDH23 CDSN CHD7 CLPB DCLRE1C DOCK8 ELANE EPX EXTL3 FAS
FASLG FOXP3 GFI1 HLA-DRB1 IKBKG IL2RG IL6ST IL7R IPO8 IRF4 IRF8 ITGAV JAK1 JKAMP KIT NHEJ1 NLRP1 NLRP3 NR3C1 NUDCD3 OTULIN PDGFRA PGM3 PIK3CG POLD3
PSMB10 RAG1 RAG2 RBM8A RMRP RNU4ATAC RNU6ATAC SLC27A4 SLC46A1 SPINK5 SREBF1 SRP19 SRSF2 STAT3 STAT6 TBX21 TCIRG1 TET2 TP53 TRAC USP48 USP8 ZAP70 ZNF341
